Organism: Homo sapiens
Source: miEAA, NPInter mature

microRNAs (10):
hsa-miR-320b hsa-miR-212-5p hsa-miR-340-5p hsa-miR-142-3p hsa-miR-5590-3p hsa-miR-320c hsa-miR-320d hsa-miR-4429 hsa-miR-129-2-3p hsa-miR-129-5p

microRNA set: NONHSAG013221
